# epidermal growth factor receptor binding

Organism: Gallus gallus
Source: Gene Ontology annotations
Aspect: molecular function
Evidence codes: IBA biological aspect of ancestor; IEA electronic annotation

Binding to an epidermal growth factor receptor.

Genes annotated directly: enables, IEA (12):
SNX1 EGF RNF126 SACK1B CCDC88A AGR2 SNX4 PLSCR1 VAV3 FER EFEMP1 CNOT9

Genes annotated directly: enables, IBA (4):
GRAPL, LINGO1, SLA2, BTC

Genes annotated directly: enables, IBA; IEA (6):
- EPGN (epithelial mitogen)
- ERBB4 (erb-b2 receptor tyrosine kinase 4)
- EREG (epiregulin)
- GRB2 (growth factor receptor bound protein 2)
- HBEGF (heparin binding EGF like growth factor)
- TGFA (transforming growth factor alpha)

Identifier: GO:0005154
Synonyms: EGF receptor binding; EGFR binding; TGF-alpha receptor binding; TGFalpha receptor binding; transforming growth factor alpha receptor binding
Parent terms: is a growth factor receptor binding
